GO term: NAD+ synthase activity
Species: Pseudomonas aeruginosa PAO1
Database: Gene Ontology annotations
Description: Catalysis of the reaction: deamido-NAD+ + NH4+ + ATP = AMP + diphosphate + NAD+ + H+.
Identifier: GO:0008795
Synonyms: NAD synthase (AMP-forming); NAD synthase activity
Parent terms: is a acid-ammonia (or amide) ligase activity
Aspect: molecular function
Evidence codes: IEA electronic annotation

Genes annotated directly (1):
- nadE (NAD synthetase): enables, IEA
